Set: bnip2
Organism: Homo sapiens
Source: Harmonizome dataset GeneRIF Biological Term Annotations
Set type: biological term
Association: gene-biological term associations from literature-supported statements describing functions of genes
Measurement: association by literature curation
BCL2/adenovirus E1B 19kDa interacting protein 2. This gene is a member of the BCL2/adenovirus E1B 19 kd-interacting protein (BNIP) family. It interacts with the E1B 19 kDa protein, which protects cells from virally-induced cell death. The encoded protein also interacts with E1B 19 kDa-like sequences of BCL2, another apoptotic protector. [provided by RefSeq, Mar 2011] (NCBI Entrez Gene Database, 663)

Genes (10):
- AKAP13 (A-kinase anchoring protein 13)
- APPL1 (adaptor protein, phosphotyrosine interacting with PH domain and leucine zipper 1)
- ARHGAP8 (Rho GTPase activating protein 8)
- BCL2 (BCL2 apoptosis regulator)
- BNIP2 (BCL2 interacting protein 2)
- BNIPL (BCL2 interacting protein like)
- CDC42 (cell division cycle 42)
- PRUNE2 (prune homolog 2 with BCH domain)
- RHOA (ras homolog family member A)
- SIRT1 (sirtuin 1)
